Organism: Mus musculus
Source: miEAA, miRTarBase mature

microRNAs (1):
- mmu-miR-7b-5p

microRNA set: Eif1ax
